# Regulation of PTEN mRNA translation

Organism: Homo sapiens
Source: miEAA, miRPathDB Reactome mature

microRNAs (85):
- hsa-miR-4659a-3p
- hsa-miR-155-3p
- hsa-miR-582-5p
- hsa-miR-4666a-5p
- hsa-miR-6782-3p
- hsa-miR-2115-5p
- hsa-miR-130b-3p
- hsa-miR-126-5p
- hsa-miR-195-5p
- hsa-miR-3619-3p
- hsa-miR-1-5p
- hsa-miR-299-5p
- hsa-miR-30c-5p
- hsa-miR-103a-3p
- hsa-miR-31-5p
- hsa-miR-106a-5p
- hsa-miR-148a-3p
- hsa-miR-3666
- hsa-miR-4795-3p
- hsa-miR-7162-5p
- hsa-miR-519d-3p
- hsa-miR-652-3p
- hsa-miR-17-5p
- hsa-miR-6828-3p
- hsa-miR-92a-1-5p
- hsa-miR-222-3p
- hsa-miR-516a-3p
- hsa-miR-6756-5p
- hsa-miR-23b-3p
- hsa-miR-543
- hsa-miR-6512-5p
- hsa-miR-106b-5p
- hsa-miR-548v
- hsa-miR-148b-3p
- hsa-miR-301b-3p
- hsa-miR-19a-3p
- hsa-miR-1825
- hsa-miR-3121-3p
- hsa-miR-130a-3p
- hsa-miR-4703-5p
- hsa-miR-6841-3p
- hsa-miR-4295
- hsa-miR-4644
- hsa-miR-30d-5p
- hsa-miR-5094
- hsa-miR-6766-5p
- hsa-miR-320c
- hsa-miR-6506-5p
- hsa-miR-8485
- hsa-miR-6794-3p
- hsa-miR-6076
- hsa-miR-4776-5p
- hsa-let-7b-5p
- hsa-miR-5002-5p
- hsa-miR-6797-3p
- hsa-miR-3678-3p
- hsa-miR-99a-5p
- hsa-miR-484
- hsa-miR-152-3p
- hsa-miR-4272
- hsa-miR-3942-5p
- hsa-miR-619-5p
- hsa-miR-301a-3p
- hsa-miR-4643
- hsa-miR-516b-3p
- hsa-miR-4509
- hsa-miR-4306
- hsa-miR-4659b-3p
- hsa-miR-185-5p
- hsa-miR-3616-3p
- hsa-miR-20b-5p
- hsa-miR-6856-5p
- hsa-miR-212-3p
- hsa-miR-93-5p
- hsa-miR-107
- hsa-miR-26a-5p
- hsa-miR-421
- hsa-miR-382-3p
- hsa-miR-6074
- hsa-miR-21-5p
- hsa-miR-20a-5p
- hsa-miR-454-3p
- hsa-miR-19b-3p
- hsa-miR-6804-5p
- hsa-miR-4528
